Relations of Homo sapiens HPCAL1 in curated interaction databases, through Pathway Commons

HPCAL1 interacts with ACBD7 (IntAct/BioGRID) [PMID 28514442, 33961781]; ACTB (BioGRID) [PMID 11707406]; ACTN4 (BioGRID) [PMID 11707406]; ADAM11 (BioGRID) [PMID 33961781]; AGPAT2 (BioGRID) [PMID 33961781]; AMOT (BioGRID) [PMID 32296183]; ATP6V1C2 (BioGRID) [PMID 33961781]; ATXN1 (IntAct/BioGRID/HPRD) [PMID 16713569, 32814053]; AWAT2 (BioGRID) [PMID 33961781]; C19orf44 (IntAct/BioGRID) [PMID 32296183]; C1QTNF2 (IntAct/BioGRID) [PMID 25416956, 32296183]; CA3 (IntAct/BioGRID) [PMID 32296183]; CDH2 (BioGRID) [PMID 35403545]; CEP76 (BioGRID) [PMID 23443559]; COLGALT2 (IntAct/BioGRID) [PMID 32296183]; CREM (IntAct/BioGRID) [PMID 32296183]; CSAG1 (IntAct) [PMID 32761762]; CYP1A1 (IntAct/BioGRID) [PMID 26186194, 28514442, 33961781]; DGUOK (IntAct/BioGRID) [PMID 26186194, 28514442, 33961781]; DPEP1 (IntAct/BioGRID) [PMID 28514442, 33961781]; DTX2 (IntAct/BioGRID/HPRD) [PMID 16189514, 32296183, 35198878]; DTX4 (BioGRID) [PMID 33961781]; DUSP22 (IntAct/BioGRID) [PMID 28514442, 33961781]; EFEMP2 (IntAct/BioGRID) [PMID 32296183]; EPHB3 (IntAct/BioGRID) [PMID 32296183].
HPCAL1 interacts with ESR1 (IntAct/BioGRID) [PMID 21182205]; FAM24B (BioGRID) [PMID 33961781]; FZD7 (IntAct/BioGRID) [PMID 32296183]; GATA5 (IntAct/BioGRID) [PMID 32296183]; GPM6A (BioGRID) [PMID 33961781]; HAX1 (IntAct/BioGRID) [PMID 26186194, 28514442, 33961781]; HMG20A (IntAct/BioGRID/HPRD) [PMID 16189514, 25416956]; HMOX1 (BioGRID) [PMID 33961781]; HNRNPL (BioGRID) [PMID 28611215]; HPCA (BioGRID) [PMID 33961781]; HSP90AA1 (BioGRID) [PMID 11707406]; HSPA4 (BioGRID) [PMID 11707406]; HSPA8 (BioGRID) [PMID 11707406]; IKBKG (IntAct/BioGRID) [PMID 20098747]; IRAK4 (BioGRID) [PMID 36736316]; ITGB2 (BioGRID) [PMID 11707406]; KRTAP1-1 (IntAct/BioGRID) [PMID 32296183]; KRTAP1-3 (IntAct/BioGRID) [PMID 32296183]; KRTAP10-1 (BioGRID) [PMID 25416956]; KRTAP10-3 (BioGRID) [PMID 25416956]; KRTAP10-5 (IntAct/BioGRID) [PMID 25416956]; KRTAP10-7 (IntAct/BioGRID) [PMID 25416956]; KRTAP10-8 (IntAct/BioGRID) [PMID 25416956, 32296183]; KRTAP10-9 (IntAct/BioGRID) [PMID 25416956, 32296183]; KRTAP17-1 (IntAct/BioGRID) [PMID 32296183].
HPCAL1 interacts with KRTAP4-2 (IntAct/BioGRID) [PMID 25416956]; KRTAP5-9 (IntAct/BioGRID) [PMID 25416956]; LAMA3 (BioGRID) [PMID 11707406]; LATS1 (BioGRID) [PMID 35941108]; LIME1 (BioGRID) [PMID 33961781]; LIPT1 (BioGRID) [PMID 33961781]; LITAF (IntAct/BioGRID) [PMID 32296183]; MAP1LC3A (BioGRID) [PMID 35403545]; MAP3K10 (IntAct/BioGRID) [PMID 32707033]; MAP3K11 (BioGRID) [PMID 36736316]; MAP3K21 (IntAct/BioGRID) [PMID 32707033, 36736316]; MAP3K9 (IntAct/BioGRID) [PMID 32707033, 36736316]; MAPT (IntAct) [PMID 35063084]; MDFI (IntAct/BioGRID) [PMID 32296183]; MED21 (IntAct/BioGRID) [PMID 28514442]; MGLL (IntAct/BioGRID) [PMID 26186194, 28514442, 33961781]; MPP3 (BioGRID) [PMID 11707406]; MYDGF (IntAct/BioGRID) [PMID 32296183]; NBL1 (IntAct/BioGRID) [PMID 32296183]; NBPF19 (BioGRID) [PMID 32296183]; NCALD (BioGRID) [PMID 33961781]; NOTCH2NLA (IntAct/BioGRID) [PMID 25416956, 32296183]; NOTCH2NLC (IntAct) [PMID 32296183]; PABPC5 (BioGRID) [PMID 33961781]; PANX1 (IntAct) [PMID 17036048].
HPCAL1 interacts with PIGO (BioGRID) [PMID 33961781]; PLAAT2 (IntAct/BioGRID) [PMID 32296183]; PTPRZ1 (BioGRID) [PMID 11707406]; QTRT1 (BioGRID) [PMID 33961781]; S1PR2 (IntAct/BioGRID) [PMID 28514442, 33961781]; SERBP1 (BioGRID) [PMID 33961781]; SERPINI2 (IntAct/BioGRID) [PMID 32296183]; SLC25A41 (IntAct/BioGRID) [PMID 26186194, 28514442, 33961781]; SLC34A1 (HPRD) [PMID 14694264]; SLC39A9 (IntAct/BioGRID) [PMID 28514442, 33961781]; SPRED1 (IntAct) [PMID 32814053]; SVIL (BioGRID) [PMID 11707406]; TMEM185A (IntAct/BioGRID) [PMID 26186194, 28514442, 33961781]; TPSG1 (IntAct/BioGRID) [PMID 32296183]; TRIM25 (BioGRID) [PMID 29117863]; TRIM67 (BioGRID) [PMID 36215168]; VWC2 (IntAct/BioGRID) [PMID 32296183]; XPO1 (BioGRID) [PMID 26673895]; YARS1 (IntAct) [PMID 32814053]; YWHAB (IntAct/BioGRID) [PMID 28514442, 33961781]; YWHAE (BioGRID) [PMID 35271311]; YWHAG (IntAct/BioGRID) [PMID 28514442, 33961781, 35271311]; YWHAH (IntAct/BioGRID) [PMID 28514442, 33961781]; YWHAZ (IntAct/BioGRID) [PMID 28514442, 33961781, 35271311]; ZNF655 (IntAct/BioGRID) [PMID 32296183].
HPCAL1 interacts with ZP2 (BioGRID) [PMID 33961781].